# propanoyl-CoA C-acyltransferase activity

Organism: Gallus gallus
Source: Gene Ontology annotations
Aspect: molecular function
Evidence codes: IEA electronic annotation; ISS sequence or structural similarity

Catalysis of the reaction: choloyl-CoA + propanoyl-CoA = 3alpha,7alpha,12alpha-trihydroxy-24-oxo-5beta-cholestan-26-oyl-CoA + CoA.

Genes annotated directly (1):
- SCP2 (sterol carrier protein 2): enables, ISS; IEA

Identifier: GO:0033814
Parent terms: is a acyltransferase activity, transferring groups other than amino-acyl groups
